# MRPL38

Organism: Homo sapiens
Source: miEAA, miRTarBase mature

microRNAs (3):
hsa-miR-30c-5p, hsa-miR-615-3p, hsa-miR-421
